GO term: structural constituent of cytoskeleton
Species: Aspergillus nidulans FGSC A4
Database: Gene Ontology annotations
Description: The action of a molecule that contributes to the structural integrity of a cytoskeletal structure.
Identifier: GO:0005200
Parent terms: is a structural molecule activity
Aspect: molecular function
Evidence codes: IBA biological aspect of ancestor; IEA electronic annotation; IGI genetic interaction; IMP mutant phenotype; ISO sequence orthology

Genes annotated directly (6):
- ANIA_03185 (protein arp11): enables, IBA
- ANIA_09359 (putative chromatin remodeling complex subunit (Arp9)): enables, IBA
- benA: enables, IBA; IEA; ISO PMID:2959591
- mipA: enables, IMP PMID:11452008; IMP PMID:2194669
- tubA: enables, IGI with AspGD:ASPL0000060381 PMID:378391; IMP PMID:378391; IBA; IEA
- tubC: enables, IBA; IEA; ISO PMID:2959591

Genes annotated directly: enables, IBA; IEA (4):
acnA, ANIA_10627, ANIA_05082, tubB
